# decreased cell population growth on arginine nitrogen source

Organism: Schizosaccharomyces pombe
Source: PomBase single-locus phenotype annotations

A vegetative cell population growth phenotype in which cell growth is decreased relative to normal in a medium containing arginine as the nitrogen source.

Genes whose perturbation gives this phenotype (17):
- SPOM_SPNCRNA.965 (ncRNA): SPNCRNA.965+ (wild_type, Overexpression, cell growth assay) PMID:34984977
- SPOM_SPNCRNA.1415 (ncRNA): SPNCRNA.1415+ (wild_type, Overexpression, cell growth assay) PMID:34984977
- SPOM_SPNCRNA.137 (ncRNA): SPNCRNA.137+ (wild_type, Overexpression, cell growth assay) PMID:34984977
- SPOM_SPNCRNA.1361 (ncRNA): SPNCRNA.1361+ (wild_type, Overexpression, cell growth assay) PMID:34984977
- SPOM_SPNCRNA.382 (ncRNA): SPNCRNA.382+ (wild_type, Overexpression, cell growth assay) PMID:34984977
- SPOM_SPNCRNA.377 (ncRNA): SPNCRNA.377+ (wild_type, Overexpression, cell growth assay) PMID:34984977
- omt3 (ncRNA): omt3+ (wild_type, Overexpression, cell growth assay) PMID:34984977
- SPOM_SPNCRNA.256 (ncRNA): SPNCRNA.256+ (wild_type, Overexpression, cell growth assay) PMID:34984977
- SPOM_SPNCRNA.1460 (ncRNA): SPNCRNA.1460+ (wild_type, Overexpression, cell growth assay) PMID:34984977
- SPOM_SPNCRNA.628 (ncRNA): SPNCRNA.628(732-1573) (partial_nucleotide_deletion, Overexpression, cell growth assay) PMID:34984977
- SPOM_SPNCRNA.284 (ncRNA): SPNCRNA.284+ (wild_type, Overexpression, cell growth assay) PMID:34984977
- SPOM_SPNCRNA.808 (ncRNA): SPNCRNA.808+ (wild_type, Overexpression, cell growth assay) PMID:34984977
- SPOM_SPNCRNA.388 (ncRNA): SPNCRNA.388(75-1575) (partial_nucleotide_deletion, Overexpression, cell growth assay) PMID:34984977
- SPOM_SPNCRNA.738 (ncRNA): SPNCRNA.738+ (wild_type, Overexpression, cell growth assay) PMID:34984977
- SPOM_SPNCRNA.30 (ncRNA): SPNCRNA.30+ (wild_type, Overexpression, cell growth assay) PMID:34984977
- SPOM_SPNCRNA.90 (ncRNA): SPNCRNA.90+ (wild_type, Overexpression, cell growth assay) PMID:34984977
- SPOM_SPNCRNA.996 (ncRNA): SPNCRNA.996+ (wild_type, Overexpression, cell growth assay) PMID:34984977

Identifier: FYPO:0009009
Synonyms: decreased vegetative cell growth on arginine nitrogen source
Parent terms: is a decreased vegetative cell population growth
